# glycine-gated chloride channel complex

Organism: Sus scrofa
Source: Gene Ontology annotations
Aspect: cellular component
Evidence codes: IEA electronic annotation

A protein complex that forms a transmembrane channel through which chloride ions may pass in response to glycine binding to the channel complex or one of its constituent parts.

Genes annotated directly (2):
- GLRA1 (glycine receptor alpha 1): part of, IEA
- GLRA3 (glycine receptor alpha 3): part of, IEA

Identifier: GO:0016935
Parent terms: is a chloride channel complex; is a plasma membrane protein complex
